meiotic recombination nodule assembly (GO:0007146)
Mus musculus, miEAA, GO Annotations indirect mature

microRNAs (13):
mmu-miR-1251-5p, mmu-miR-136-5p, mmu-miR-1894-5p, mmu-miR-1930-5p, mmu-miR-1b-3p, mmu-miR-212-5p, mmu-miR-2861, mmu-miR-296-3p, mmu-miR-3091-3p, mmu-miR-3108-5p, mmu-miR-337-3p, mmu-miR-3961, mmu-miR-692
